Disease: congenital nongoitrous hypothyroidism 9
Species: Xenopus laevis
Database: Alliance of Genome Resources disease annotations
Description: A congenital hypothyroidism characterized by a small thyroid gland with low free T4 levels and inappropriately normal levels of thyroid-stimulating hormone that has material basis in hemizygous mutation in the IRS4 gene on chromosome Xq22.3.
Identifier: DOID:0111835
Synonyms: CHNG9; IRS4-RELATED CONDITION
Parent terms: is a X-linked recessive disease; is a Congenital Nongoitrous Hypothyroidism
Evidence codes: IEA electronic annotation

Associated genes (2):
- irs4.L (insulin receptor substrate 4 L homeolog): implicated via orthology, IEA based on IRS4 (Hsa)
- irs4.S (insulin receptor substrate 4 S homeolog): implicated via orthology, IEA based on IRS4 (Hsa)
